positive regulation of cell migration
Mus musculus, Gene Ontology annotations

Any process that activates or increases the frequency, rate or extent of cell migration.

Identifier: GO:0030335
Synonyms: up regulation of cell migration; up-regulation of cell migration; upregulation of cell migration
Parent terms: is a regulation of cell migration; is a positive regulation of cell motility
Regulates: positively regulates cell migration
Child terms with annotated genes: positive regulation of leukocyte migration (169); positive regulation of endothelial cell migration (115); positive regulation of epithelial cell migration (53); positive regulation of fibroblast migration (21); positive regulation of smooth muscle cell migration (73); positive regulation of cell migration by vascular endothelial growth factor signaling pathway (1); positive regulation of trophoblast cell migration (7); positive regulation of wound healing, spreading of epidermal cells (4); positive regulation of glial cell migration (15); positive regulation of substrate-dependent cell migration, cell attachment to substrate (3); positive regulation of cell chemotaxis to fibroblast growth factor (3); positive regulation of cardiac neural crest cell migration involved in outflow tract morphogenesis (3); positive regulation of mesenchymal stem cell migration (4); positive regulation of hematopoietic stem cell migration (2); positive regulation of metanephric mesenchymal cell migration (3); positive regulation of neuron migration (24)
Aspect: biological process
Further genes annotated only to more specific terms: 332
Evidence codes: IBA biological aspect of ancestor; IDA direct assay; IEA electronic annotation; IGI genetic interaction; IMP mutant phenotype; ISO sequence orthology; ISS sequence or structural similarity

Genes annotated directly (80):
- Ager (advanced glycosylation end product-specific receptor): involved in, ISO | acts upstream of or within, ISO
- Akt1 (Akt serine/threonine kinase 1): acts upstream of or within, ISO | involved in, IEA; ISO
- Aldoa (aldolase A, fructose-bisphosphate): involved in, IMP PMID:23495010
- Apc (APC, WNT signaling pathway regulator): acts upstream of or within, IMP (positively regulates cell migration) PMID:17192415; ISO
- Aqp1 (aquaporin 1): acts upstream of or within, IMP (positively regulates cell migration) PMID:19298815
- Arhgap5 (Rho GTPase activating protein 5): acts upstream of or within, IMP (positively regulates cell migration) PMID:17662267
- Arhgef39 (Rho guanine nucleotide exchange factor 39): involved in, ISS; IBA; IEA; ISO
- Atp8a1 (ATPase phospholipid transporting 8A1): involved in, IMP PMID:23269685
- Bmp2 (bone morphogenetic protein 2): involved in, IMP PMID:20675382; IEA
- Bmp4 (bone morphogenetic protein 4): involved in, IMP PMID:24603907; IEA
- Carmil1 (capping protein regulator and myosin 1 linker 1): involved in, IMP PMID:16054028; ISS; IEA; ISO
- Cbll1 (Cbl proto-oncogene like 1): acts upstream of or within, IDA PMID:11836526
- Ccl11 (C-C motif chemokine ligand 11): involved in, IBA; IEA
- Ccl24 (C-C motif chemokine ligand 24): involved in, IBA; IEA; ISO
- Ccl26 (C-C motif chemokine ligand 26): involved in, IBA; ISO
- Ccl3 (C-C motif chemokine ligand 3): involved in, ISS; IBA
- Ccl5 (C-C motif chemokine ligand 5): involved in, IBA; IEA; ISO
- Ccl7 (C-C motif chemokine ligand 7): involved in, IBA; IEA; ISO
- Ccn1 (cellular communication network factor 1): acts upstream of or within, IDA PMID:16581771 | involved in, IBA; IEA; ISO
- Cd151 (CD151 antigen): acts upstream of or within, ISO PMID:17716972
- Cib1 (calcium and integrin binding 1): involved in, IMP PMID:22128142
- Col18a1 (collagen, type XVIII, alpha 1): acts upstream of or within, IDA (positively regulates cell migration) PMID:15188432
- Coro1a (coronin, actin binding protein 1A): acts upstream of or within, IMP (positively regulates cell migration) PMID:18199416
- Cripto (cripto, EGF-CFC family member): involved in, IDA PMID:11133982
- Csf1 (colony stimulating factor 1 (macrophage)): acts upstream of or within, IGI with Nf1 (positively regulates cell migration) PMID:17053831 | involved in, ISO; IEA
- Cx3cl1 (C-X3-C motif chemokine ligand 1): involved in, IBA; ISO
- Cxcl12 (C-X-C motif chemokine ligand 12): acts upstream of or within, IDA PMID:12900445 | involved in, IBA; ISO
- Cxcl16 (C-X-C motif chemokine ligand 16): involved in, IEA; IBA; ISO
- Dab2 (disabled 2, mitogen-responsive phosphoprotein): involved in, IMP PMID:15894542; ISO
- Dapk3 (death-associated protein kinase 3): involved in, IMP PMID:15096528
- Drd1 (dopamine receptor D1): acts upstream of or within, IMP (positively regulates cell migration) PMID:17409246
- Elp3 (elongator acetyltransferase complex subunit 3): involved in, IMP PMID:22854966
- Elp5 (elongator acetyltransferase complex subunit 5): involved in, IMP PMID:22854966
- Elp6 (elongator acetyltransferase complex subunit 6): involved in, IMP PMID:22854966
- F2r (coagulation factor II thrombin receptor): involved in, IDA PMID:20215560; IEA; ISO
- F2rl1 (F2R like trypsin receptor 1): involved in, IDA PMID:20215560
- F3 (coagulation factor III, tissue factor): involved in, IEA
- Fam110c (family with sequence similarity 110, member C): involved in, ISS; IBA; ISO
- Fam89b (family with sequence similarity 89, member B): involved in, IMP PMID:25107909; IBA
- Fgr (FGR proto-oncogene, Src family tyrosine kinase): involved in, IMP PMID:15561106
- Flt1 (FMS-like tyrosine kinase 1): involved in, IBA; ISO
- Foxf1 (forkhead box F1): acts upstream of or within, IMP PMID:17261592
- Hspa8 (heat shock protein family A (Hsp70) member 8): acts upstream of or within, ISO | involved in, ISO
- Il1r1 (interleukin 1 receptor, type I): involved in, IEA
- Insm1 (insulinoma-associated 1): acts upstream of or within, IMP (positively regulates cell migration) PMID:25053427
- Irs1 (insulin receptor substrate 1): acts upstream of or within, IGI with Irs2 (positively regulates cell migration) PMID:17662267
- Irs2 (insulin receptor substrate 2): acts upstream of or within, IGI with Irs1 (positively regulates cell migration) PMID:17662267
- Itgav (integrin alpha V): involved in, IMP PMID:20675382
- Itgb3 (integrin beta 3): involved in, IMP PMID:20675382
- Jak2 (Janus kinase 2): involved in, ISS; ISO; IEA
- Kdr (kinase insert domain protein receptor): involved in, IBA; ISO; IEA
- Kit (Kit proto-oncogene receptor tyrosine kinase): involved in, IBA; ISO; IEA
- Lyn (Lyn proto-oncogene, Src family tyrosine kinase): involved in, IMP PMID:11435302
- Mpzl1 (myelin protein zero-like 1): acts upstream of or within, IDA PMID:17440960
- Myo1f (myosin IF): acts upstream of or within, IMP (positively regulates cell migration) PMID:17023661
- Notch1 (notch 1): involved in, IMP PMID:20890042
- Nrp1 (neuropilin 1): involved in, IEA
- Onecut1 (one cut domain, family member 1): acts upstream of or within, IGI with Onecut2 (positively regulates cell migration) PMID:17936262
- Onecut2 (one cut domain, family member 2): acts upstream of or within, IGI with Onecut1 (positively regulates cell migration) PMID:17936262
- Pdgfa (platelet derived growth factor, alpha): involved in, ISS; IBA; IEA; ISO
- Pdgfb (platelet derived growth factor subunit B): acts upstream of or within, IGI with Nherf1 (positively regulates cell migration) PMID:16456542 | involved in, IBA; ISO
- Pdpn (podoplanin): acts upstream of or within, ISO | involved in, ISS; ISO
- Pik3r1 (phosphoinositide-3-kinase regulatory subunit 1): acts upstream of or within, IGI with Nf1 (positively regulates cell migration) PMID:17053831 | involved in, ISO; IEA
- Plau (plasminogen activator, urokinase): acts upstream of or within, ISO PMID:25168896
- Plet1 (placenta expressed transcript 1): involved in, IMP PMID:20130590; IBA
- Ptk2 (PTK2 protein tyrosine kinase 2): involved in, ISS; IBA; ISO
- Ptk2b (PTK2 protein tyrosine kinase 2 beta): involved in, IBA; ISO; IEA
- Ptp4a1 (protein tyrosine phosphatase 4a1): involved in, IDA PMID:12782572; IBA
- Rab40b (Rab40B, member RAS oncogene family): involved in, ISS; IEA
- Rras2 (RAS oncogene related 2): acts upstream of or within, IGI with Nf1 (positively regulates cell migration) PMID:14724565
- Sack1h (scaffolding CK1 anchoring protein H): involved in, ISS; IBA; IEA; ISO
- Sdcbp (syndecan binding protein): involved in, IMP PMID:26539120; IEA; ISO
- Selenok (selenoprotein K): acts upstream of or within, IMP (positively regulates cell migration) PMID:21220695
- Sema4d (sema domain, immunoglobulin domain (Ig), transmembrane domain (TM) and short cytoplasmic domain, (semaphorin) 4D): involved in, IDA PMID:22019888; IBA; IEA; ISO
- Snai1 (snail family zinc finger 1): involved in, IMP PMID:20890042; IEA; ISO
- Sun2 (Sad1 and UNC84 domain containing 2): involved in, IMP PMID:20724637
- Syne2 (spectrin repeat containing, nuclear envelope 2): involved in, IMP PMID:20724637
- Tfap2a (transcription factor AP-2, alpha): acts upstream of or within, IMP (positively regulates cell migration) PMID:19463168
- Vegfc (vascular endothelial growth factor C): involved in, IDA PMID:26934950; IEA
- Zfp703 (zinc finger protein 703): involved in, IDA PMID:21317240

Genes annotated directly: involved in, ISS; IEA; ISO (26):
- Angptl3 (angiopoietin-like 3)
- Ccar1 (cell division cycle and apoptosis regulator 1)
- Cemip (cell migration inducing protein, hyaluronan binding)
- Cpne3 (copine III)
- Ctsh (cathepsin H)
- Epha1 (Eph receptor A1)
- Fer (FER tyrosine kinase)
- Fermt3 (fermitin family member 3)
- Fgf1 (fibroblast growth factor 1)
- Gper1 (G protein-coupled estrogen receptor 1)
- Grb7 (growth factor receptor bound protein 7)
- Hspa5 (heat shock protein family A (Hsp70) member 5)
- Lamb1 (laminin B1)
- Mdk (midkine)
- Mien1 (migration and invasion enhancer 1)
- Myoc (myocilin)
- Pdgfra (platelet derived growth factor receptor, alpha polypeptide)
- Pdgfrb (platelet derived growth factor receptor, beta polypeptide)
- Rack1 (receptor for activated C kinase 1)
- Rap2a (RAS related protein 2a)
- Ripor1 (RHO family interacting cell polarization regulator 1)
- Sh3rf2 (SH3 domain containing ring finger 2)
- Tgfb1 (transforming growth factor, beta 1)
- Trim32 (tripartite motif-containing 32)
- Trip6 (thyroid hormone receptor interactor 6)
- Vil1 (villin 1)

Genes annotated directly: involved in, IBA (36):
Ccl1, Ccl12, Ccl19, Ccl2, Ccl21a, Ccl21b, Ccl21c, Ccl22, Ccl25, Ccl4, Ccl6, Ccl8, Ccl9, Csf1r, Flt4, Pdgfc, Pdgfd, Sema3a, Sema3b, Sema3c, Sema3d, Sema3e, Sema3f, Sema3g, Sema4a,
Sema4b, Sema4c, Sema4f, Sema4g, Sema5a, Sema5b, Sema6b, Sema6c, Sema6d, Sema7a, Xcl1

Genes annotated directly: involved in, IEA; ISO (66):
Thbs1 Adam17 Snai2 Fzd4 Atm Epha2 Cldn1 Edn1 Vegfa Wnt5b Fam107a Itga6 Mgat5 Mmp14 Sod2 Smo Cldn3 Pecam1 Actg1 Rhoc Pink1 Rictor Tradd Gpnmb Cdh13
Acvr1 Cdh5 Fermt2 Spag9 Il1b Daam2 Mmp7 Ret Tgfbr1 Ezh2 Insr Cdc42 Spry2 Grn Twist1 Egfr Stx4a Itgax Myadm Hras Has2 Numb Col1a1 Igf1 Cav1
Lrrc15 Adam10 Lgr6 Ppm1f Cep43 Epha4 Rhod Hbegf Casp8 Ddrgk1 Ephb2 Egf Hgf Adra2a Ntrk3 Ube2i

Genes annotated directly: involved in, ISO; IEA (15):
- Abcc1 (ATP-binding cassette, sub-family C member 1)
- Mcam (melanoma cell adhesion molecule)
- Mmp2 (matrix metallopeptidase 2)
- S1pr1 (sphingosine-1-phosphate receptor 1)
- Tnfaip6 (tumor necrosis factor alpha induced protein 6)
- C3ar1 (complement component 3a receptor 1)
- Sphk1 (sphingosine kinase 1)
- Itga5 (integrin alpha 5 (fibronectin receptor alpha))
- Smad3 (SMAD family member 3)
- Gnai2 (G protein subunit alpha i2)
- Aif1 (allograft inflammatory factor 1)
- Tlr4 (toll-like receptor 4)
- Map2k1 (mitogen-activated protein kinase kinase 1)
- Prex1 (phosphatidylinositol-3,4,5-trisphosphate-dependent Rac exchange factor 1)
- Akt2 (Akt serine/threonine kinase 2)

Genes annotated directly: involved in, ISO (57):
- Ccr1l1 (C-C motif chemokine receptor 1 like 1)
- Tgfb2 (transforming growth factor, beta 2)
- Vsir (V-set immunoregulatory receptor)
- Myo1c (myosin IC)
- Pdcd10 (programmed cell death 10)
- Maz (MYC-associated zinc finger protein (purine-binding transcription factor))
- Ppp3ca (protein phosphatase 3, catalytic subunit, alpha isoform)
- Hpse (heparanase)
- Pik3cd (phosphatidylinositol-4,5-bisphosphate 3-kinase catalytic subunit delta)
- Cldn4 (claudin 4)
- Smim22 (small integral membrane protein 22)
- Gcnt2 (glucosaminyl (N-acetyl) transferase 2)
- Tlr2 (toll-like receptor 2)
- Plp1 (proteolipid protein (myelin) 1)
- Twist2 (twist basic helix-loop-helix transcription factor 2)
- Ntf3 (neurotrophin 3)
- Cttn (cortactin)
- Mapk8 (mitogen-activated protein kinase 8)
- Cxcl10 (C-X-C motif chemokine ligand 10)
- Pld2 (phospholipase D2)
- Gli1 (GLI-Kruppel family member GLI1)
- Ets1 (Ets proto-oncogene 1, transcription factor)
- Map4k4 (mitogen-activated protein kinase kinase kinase kinase 4)
- Csf2 (colony stimulating factor 2 (granulocyte-macrophage))
- Igsf8 (immunoglobulin superfamily, member 8)
- Adam9 (ADAM metallopeptidase domain 9)
- Stat3 (signal transducer and activator of transcription 3)
- Cxcr4 (C-X-C motif chemokine receptor 4)
- Ptprz1 (protein tyrosine phosphatase receptor type Z, polypeptide 1)
- Furin (furin, paired basic amino acid cleaving enzyme)
- Lef1 (lymphoid enhancer binding factor 1)
- Ccr1 (C-C motif chemokine receptor 1)
- Cpeb1 (cytoplasmic polyadenylation element binding protein 1)
- Cldn13 (claudin 13)
- Mmp3 (matrix metallopeptidase 3)
- Synpo2 (synaptopodin 2)
- Ror2 (receptor tyrosine kinase-like orphan receptor 2)
- Plcg1 (phospholipase C, gamma 1)
- Creb3 (cAMP responsive element binding protein 3)
- Lamc2 (laminin, gamma 2)
- Ssh2 (slingshot protein phosphatase 2)
- Ilk (integrin linked kinase)
- Xbp1 (X-box binding protein 1)
- Tjp1 (tight junction protein 1)
- Tiam1 (T cell lymphoma invasion and metastasis 1)
- Pld1 (phospholipase D1)
- Rock2 (Rho-associated coiled-coil containing protein kinase 2)
- Acp5 (acid phosphatase 5, tartrate resistant)
- Clec7a (C-type lectin domain family 7, member a)
- Mylk (myosin, light polypeptide kinase)
- Erbb4 (erb-b2 receptor tyrosine kinase 4)
- Cd274 (CD274 antigen)
- Actn4 (actinin alpha 4)
- Fn1 (fibronectin 1)
- Src (src proto-oncogene, non-receptor tyrosine kinase)
- Diaph1 (diaphanous related formin 1)
- Igf1r (insulin-like growth factor I receptor)

Genes annotated directly: involved in, ISS; ISO (9):
- Cass4 (Cas scaffolding protein family member 4)
- Rufy3 (RUN and FYVE domain containing 3)
- Itgb1 (integrin beta 1 (fibronectin receptor beta))
- Nedd9 (neural precursor cell expressed, developmentally down-regulated gene 9)
- Podxl (podocalyxin-like)
- Carmil2 (capping protein regulator and myosin 1 linker 2)
- Pak1 (p21 (RAC1) activated kinase 1)
- Bcar1 (breast cancer anti-estrogen resistance 1)
- Prkca (protein kinase C, alpha)

Genes annotated directly: acts upstream of or within, ISO (5):
Zdhhc4, Gsk3b, Prr5, Hmgb1, Il4
